Organism: Homo sapiens
Source: Gene Ontology annotations
Aspect: biological process
Evidence codes: IBA biological aspect of ancestor; IDA direct assay; IEA electronic annotation; IMP mutant phenotype; ISS sequence or structural similarity; NAS non-traceable author statement

Genes annotated directly (27):
- ADIPOQ (adiponectin, C1Q and collagen domain containing): involved in, ISS PMID:12368907
- AKT1 (AKT serine/threonine kinase 1): involved in, IMP (occurs in skeletal muscle myoblast) PMID:16814735; IMP PMID:8940145
- AKT2 (AKT serine/threonine kinase 2): involved in, IMP PMID:16814735
- APPL1 (adaptor protein, phosphotyrosine interacting with PH domain and leucine zipper 1): involved in, IMP PMID:24879834
- ARPP19 (cAMP regulated phosphoprotein 19): involved in, NAS PMID:9653196
- C1QTNF12 (C1q and TNF related 12): involved in, IBA
- CAPN10 (calpain 10): acts upstream of, ISS PMID:12974673 | involved in, IMP PMID:17572128
- CLTCL1 (clathrin heavy chain like 1): involved in, IMP PMID:19478182
- CREBL2 (cAMP responsive element binding protein like 2): involved in, ISS
- ERFE (erythroferrone): involved in, IBA
- FGF19 (fibroblast growth factor 19): involved in, IDA PMID:17623664; IEA
- FGF21 (fibroblast growth factor 21): involved in, IDA PMID:17623664; IEA
- IGF1 (insulin like growth factor 1): involved in, IDA PMID:21076856
- INS (insulin): involved in, IDA PMID:14615391; IDA (happens during response to nitric oxide; happens during response to insulin) PMID:15792832
- INSR (insulin receptor): involved in, NAS PMID:11001060; IDA PMID:3518947
- IRS1 (insulin receptor substrate 1): involved in, IMP PMID:16814735; IDA PMID:7493946
- IRS2 (insulin receptor substrate 2): involved in, IMP PMID:16814735
- ITLN1 (intelectin 1): involved in, IDA PMID:16531507
- MIR223 (microRNA 223): involved in, IDA (occurs in cardiac muscle cell) PMID:20080987
- OCLN (occludin): involved in, IMP (occurs in brain pericyte) PMID:28718701
- OSBPL8 (oxysterol binding protein like 8): involved in, ISS (occurs in cardiac muscle cell); IEA
- PIK3R1 (phosphoinositide-3-kinase regulatory subunit 1): involved in, ISS PMID:8052599
- PRKCI (protein kinase C iota): involved in, ISS; IEA
- PTH (parathyroid hormone): involved in, IDA PMID:21076856
- PTPN11 (protein tyrosine phosphatase non-receptor type 11): involved in, IDA PMID:7493946
- RHOQ (ras homolog family member Q): involved in, IMP PMID:11309621
- SORBS1 (sorbin and SH3 domain containing 1): involved in, ISS (happens during response to insulin); ISS PMID:11001060

Genes annotated directly: involved in, IEA (4):
NFE2L2, OPN3, POU4F2, RAP1A

GO term: positive regulation of D-glucose import across plasma membrane
Any process that activates or increases the frequency, rate or extent of the import of the hexose monosaccharide glucose into a cell.
Identifier: GO:0046326
Synonyms: positive regulation of glucose import; positive regulation of glucose uptake; up regulation of glucose import; up-regulation of glucose import; upregulation of glucose import
Parent terms: is a positive regulation of D-glucose transmembrane transport; is a regulation of D-glucose import across plasma membrane
Regulates: positively regulates D-glucose import across plasma membrane
